Maffucci syndrome ORPHA:163634
Homo sapiens, Enrichr library Orphanet Augmented 2021

Set type: genes associated with a disease
Resource: http://www.orphadata.org/

Genes (102):
UQCRC1, DECR2, RIDA, COX5A, SORD, ACSS2, SLC31A1, C11orf52, COQ5, ECI1, PCBD1, FH, MTCH2, HYAL2, TST, APEH, FDPS, ARHGEF16, HADH, MDH2, CPT2, HMGB3, PRR15L, LDHD, DBI,
ATP5F1C, AMACR, MACROD1, NUDT8, PCCB, LAD1, PHYH, MLEC, ADH5, GOLT1A, DHCR24, SLC37A4, MMP15, SPR, ATP5MC3, FZD5, ISOC2, REEP6, NIPSNAP1, PSMB5, SLC25A3, PXMP2, ECH1, UQCRC2, ATP5F1A,
HIBADH, TM7SF2, TMEM52, JUP, HMGCS2, SERINC2, ASS1, SLC33A2, FAM234A, PDIA4, ATP5F1B, DPP3, ACADS, SLC25A10, NR2F6, HADHA, LRP5, CLDN23, AIFM1, IGFBP2, FDFT1, AHCY, MGST2, TMEM141, PDIA6,
PRDX3, SLC25A1, P4HB, ACY1, HSD17B4, DHCR7, ECHS1, PRDX4, IDH2, VWA1, CREB3L4, NAT2, GCAT, ALDH4A1, TMEM37, ANG, NSDHL, PCYT2, LRRC75B, CLDN3, RAB17, AKR1A1, HINT2, IDH1, ETFA,
GPRC5C, AKR7A2
